Organism: Homo sapiens
Source: Harmonizome dataset GeneRIF Biological Term Annotations
Set type: biological term
Association: gene-biological term associations from literature-supported statements describing functions of genes
Measurement: association by literature curation

Genes (20):
- ACADS (acyl-CoA dehydrogenase short chain)
- AICDA (activation induced cytidine deaminase)
- APC (APC regulator of Wnt signaling pathway)
- APOBEC3C (apolipoprotein B mRNA editing enzyme catalytic subunit 3C)
- APOBEC3F (apolipoprotein B mRNA editing enzyme catalytic subunit 3F)
- APOBEC3G (apolipoprotein B mRNA editing enzyme catalytic subunit 3G)
- CHAT (choline O-acetyltransferase)
- CLCN1 (chloride voltage-gated channel 1)
- COL6A2 (collagen type VI alpha 2 chain)
- COMT (catechol-O-methyltransferase)
- F8 (coagulation factor VIII)
- GCK (glucokinase)
- GJB1 (gap junction protein beta 1)
- ITGB3 (integrin subunit beta 3)
- KCNT1 (potassium sodium-activated channel subfamily T member 1)
- KRAS (KRas proto-oncogene, GTPase)
- PON1 (paraoxonase 1)
- SCN5A (sodium voltage-gated channel alpha subunit 5)
- TP53 (tumor protein p53)
- TYMP (thymidine phosphorylase)

Set: gtoa
